Disease: sclerocornea
Species: Xenopus tropicalis
Database: Alliance of Genome Resources disease annotations
Description: A corneal disease in which the cornea blends with sclera, resulting in clouding of the cornea.
Identifier: DOID:0060252
Synonyms: isolated congenital sclerocornea
Parent terms: is a corneal disease
Child terms with annotated genes: anterior segment dysgenesis (11)
Evidence codes: IEA electronic annotation

Associated genes (1):
- rad54l (RAD54 like): implicated via orthology, IEA based on Rad54l (Mmu)

Further genes annotated to more specific terms (11):
- b3glct (beta 3-glucosyltransferase)
- caprin2 (caprin family member 2)
- cpamd8 (C3 and PZP-like, alpha-2-macroglobulin domain containing 8)
- cyp1b1 (cytochrome P450 family 1 subfamily B member 1)
- foxc1 (forkhead box C1)
- pax6 (paired box 6)
- pitx2 (paired like homeodomain 2)
- pitx3 (paired like homeodomain 3)
- pxdn (peroxidasin)
- tsc1 (TSC complex subunit 1)
- vsx1 (visual system homeobox 1)
